Transcription factor: Socs1 (suppressor of cytokine signaling 1)
Species: Mus musculus
Database: TransmiR v3, ChIP-seq

Level 1: binding at a predicted promoter (1):
mmu-mir-101c
